# abnormal spleen germinal center morphology

Organism: Mus musculus (genes given as human orthologs)
Source: Harmonizome dataset MPO Gene-Phenotype Associations
Set type: phenotype
Association: gene-phenotype associations from phenotyping studies of knockout mice
Measurement: association by various assays depending on phenotype

any structural anomaly of the area of the spleen secondary B follicle where rapid B-cell proliferation, somatic hypermutation, and selection for antigen binding occurs (Mammalian Phenotype Ontology, MP_0002359)

Genes (90):
- ABCC10 (ATP binding cassette subfamily C member 10)
- ABL1 (ABL proto-oncogene 1, non-receptor tyrosine kinase)
- AHR (aryl hydrocarbon receptor)
- ASL (argininosuccinate lyase)
- B3GNT5 (UDP-GlcNAc:betaGal beta-1,3-N-acetylglucosaminyltransferase 5)
- BANK1 (B cell scaffold protein with ankyrin repeats 1)
- BCL3 (BCL3 transcription coactivator)
- BCL6 (BCL6 transcription repressor)
- BECN1 (beclin 1)
- BHLHE40 (basic helix-loop-helix family member e40)
- BTK (Bruton tyrosine kinase)
- C3 (complement C3)
- C4A (complement C4A (Chido/Rodgers blood group))
- C5AR1 (complement C5a receptor 1)
- CD19 (CD19 molecule)
- CD28 (CD28 molecule)
- CD37 (CD37 molecule)
- CD40 (CD40 molecule)
- CD40LG (CD40 ligand)
- CD84 (CD84 molecule)
- CD86 (CD86 molecule)
- CDH17 (cadherin 17)
- CR2 (complement C3d receptor 2)
- CXCL13 (C-X-C motif chemokine ligand 13)
- CXCR5 (C-X-C motif chemokine receptor 5)
- DEF6 (DEF6 guanine nucleotide exchange factor)
- DIAPH1 (diaphanous related formin 1)
- DOCK8 (dedicator of cytokinesis 8)
- ESR1 (estrogen receptor 1)
- FAS (Fas cell surface death receptor)
- FCAMR (Fc alpha and mu receptor)
- GABPB2 (GA binding protein transcription factor subunit beta 2)
- GALNT1 (polypeptide N-acetylgalactosaminyltransferase 1)
- HLA-DQB1 (major histocompatibility complex, class II, DQ beta 1)
- ICOS (inducible T cell costimulator)
- ICOSLG (inducible T cell costimulator ligand)
- IGHM (immunoglobulin heavy constant mu)
- IKZF1 (IKAROS family zinc finger 1)
- IKZF3 (IKAROS family zinc finger 3)
- IL21 (interleukin 21)
- IL2RG (interleukin 2 receptor subunit gamma)
- IRF4 (interferon regulatory factor 4)
- ITFG2 (integrin alpha FG-GAP repeat containing 2)
- LAT (linker for activation of T cells)
- LAX1 (lymphocyte transmembrane adaptor 1)
- LTA (lymphotoxin alpha)
- LTB (lymphotoxin beta)
- LTBR (lymphotoxin beta receptor)
- MAD2L1 (mitotic arrest deficient 2 like 1)
- MAPKAPK2 (MAPK activated protein kinase 2)
- MEFV (MEFV innate immunity regulator, pyrin)
- MIR155 (microRNA 155)
- MITF (melanocyte inducing transcription factor)
- MYBL1 (MYB proto-oncogene like 1)
- NCOA3 (nuclear receptor coactivator 3)
- NFATC2 (nuclear factor of activated T cells 2)
- NFKB2 (nuclear factor kappa B subunit 2)
- NFKBIA (NFKB inhibitor alpha)
- PGAP3 (post-GPI attachment to proteins phospholipase 3)
- PI16 (peptidase inhibitor 16)
- PIK3CD (phosphatidylinositol-4,5-bisphosphate 3-kinase catalytic subunit delta)
- PKN1 (protein kinase N1)
- POLB (DNA polymerase beta)
- POU2AF1 (POU class 2 homeobox associating factor 1)
- PRKCD (protein kinase C delta)
- PTPN22 (protein tyrosine phosphatase non-receptor type 22)
- REL (REL proto-oncogene, NF-kB subunit)
- RGS1 (regulator of G protein signaling 1)
- RGS13 (regulator of G protein signaling 13)
- S1PR2 (sphingosine-1-phosphate receptor 2)
- SCARF1 (scavenger receptor class F member 1)
- SEMA4D (semaphorin 4D)
- SH2D1A (SH2 domain containing 1A)
- SHARPIN (SHANK associated RH domain interactor)
- SOCS1 (suppressor of cytokine signaling 1)
- SPIB (Spi-B transcription factor)
- TCIRG1 (T cell immune regulator 1, ATPase H+ transporting V0 subunit a3)
- TERC (telomerase RNA component)
- TNF (tumor necrosis factor)
- TNFRSF11A (TNF receptor superfamily member 11a)
- TNFRSF13B (TNF receptor superfamily member 13B)
- TNFRSF1A (TNF receptor superfamily member 1A)
- TNFRSF21 (TNF receptor superfamily member 21)
- TNFSF13 (TNF superfamily member 13)
- TNIP1 (TNFAIP3 interacting protein 1)
- TRADD (TNFRSF1A associated via death domain)
- TRAF2 (TNF receptor associated factor 2)
- TRIP10 (thyroid hormone receptor interactor 10)
- TYROBP (transmembrane immune signaling adaptor TYROBP)
- VAV2 (vav guanine nucleotide exchange factor 2)

Link: http://www.informatics.jax.org/searches/Phat.cgi?id=MP:0002359
